# cancer

Organism: Homo sapiens
Source: Harmonizome dataset DISEASES Experimental Gene-Disease Association Evidence Scores
Set type: disease
Association: gene-disease associations by integrating evidence from experimental studies
Measurement: genetic association by data aggregation from genome-wide association and other genetic association studies

A malignant neoplasm in which new abnormal tissue grow by excessive cellular division and proliferation more rapidly than normal and continues to grow after the stimuli that initiated the new growth cease. (Experimental Factor Ontology, EFO_0000311)

Genes (556):
CCND1, MRPS30, MAP3K1, TIPARP, HLA-C, ASCL2, BNC2, KITLG, HECTD4, NKX3-1, MSMB, PRKAA1, FOXE1, CDK10, TERT, ALDH2, ITGA6, DBNDD1, RUNX1, ACAD10, TARDBP, ADH1B, IRF4, KLK3, JAK2,
HLA-A, IKZF1, MYC, KIF1B, VTI1A, RGS17, PRRT1, BARD1, EGR2, ADH7, SPATA33, CDYL2, ADAM29, ZGPAT, LILRA3, MICB, PRL, DNAJC1, BAK1, PIGU, ARID5B, DIRC3, RPL6, VAMP8, PDLIM5,
DLG2, ELL, VPS53, PGPEP1, HNF4G, SPRY4, DDX1, FERMT2, EBF1, KCNU1, TET2, DNAH11, MLLT10, RAD23B, ERBB4, LMO1, BACH1, SHANK2, TYR, PAX9, ZNF652, MICA, TFF1, SIDT1, AFM,
MTMR3, SHBG, WSB1, RFX6, ERICH4, MIPEP, ITPR1, HLA-DRB1, PADI6, UST, TCN2, UNC5CL, TUBA1C, APOBEC3A, SNX32, DMRT1, TACC3, ANP32A, MDM4, CCNE1, LSP1, TBX3, MMP7, PPP1R14A, RPLP1,
HACE1, KLF12, NAT2, HLA-J, PRLHR, C6orf15, HOXD3, RBM19, ARHGEF5, SLC14A1, EBF2, ARNT, POU5F1B, TNFRSF6B, CLPTM1L, TAFA5, PSCA, AQP4, SHROOM2, NR5A2, WDR11, RAD51B, EEFSEC, APOM, CCDC88C,
GOPC, DAB2, TRIM8, SLC22A3, CHMP4C, ITPR2, FLACC1, ATP1B2, EIF2S2, HNF1B, TOX3, NHS, CENPBD1P, KRT5, BABAM1, NUDT11, EPAS1, FLJ40194, SLC22A1, ZBTB20, MBIP, TNFRSF19, PLCE1, HLA-DQA2, NRG1,
MYEOV, MLPH, EMID1, ATM, KLF5, MX2, IRF8, PRKD2, ZMIZ1, NOTCH4, FARP2, CSNK1A1, PDE2A, SRP14, PYGL, FOXQ1, EHBP1, RANBP9, ARMC2, GRM4, TP63, TBX5, HYKK, PHLDB1, LIN28B,
PTHLH, DLX2, PEX14, IL13, AR, RALY, CHEK2, KLF4, MECOM, LGR6, FGFR2, NCOA6, STXBP4, REEP3, HELQ, ULK4, SLC4A7, LMTK2, PAPOLG, KCNN3, NAA25, TGFBR2, ZBTB38, MAGED1, GSPT2,
IER3, ZEB2, VGLL3, TRIM27, FAM9A, THADA, XXYLT1, DCLRE1B, IL17F, RNF146, CDCA7, PDE4D, UBAC2, OR8U3, TCF7L2, GRHL1, SCARB1, RBBP8NL, FTO, ANKLE1, OR10W1, FGF10, ATF7IP, HSD17B12, ITGA4,
BRCA2, AREG, ABO, LRMDA, EGFR, ITGA9, DCC, LDAH, FOXP4, MAP1LC3B2, EIF4E2, COL1A1, SIAH2, PARP1, HLA-DQA1, DYNC2H1, ST8SIA6, PCSK9, SEMA5B, KLK15, CEP152, TIGD4, CCDC170, MTAP, DKK1,
SGK1, P3H2, ZNF365, CHMP2B, CDKN2A, UGT1A3, MC1R, NLRC5, NEK10, CTBP2, OSR1, KRT8, GLB1, SAXO1, CENPE, SLC45A2, MYRIP, GNA12, MYH7B, SP140, SBF2, TFRC, IRX4, CEBPE, ANKRD11,
BICD1, TNIP3, EIF3H, CDC42BPB, ZNF221, ETS2, SOS2, NAALADL2, CNTF, ANKRD7, DTNB, FKRP, CSF1R, GLG1, MUC1, KIF16B, HSCB, DPP6, OTX1, CHST9, CYP19A1, EHD3, HTR1E, TNPO3, ADAMTS6,
GDI2, CMKLR1, TAC1, SLC35A3, LDLRAD4, RAD52, PKIA, TNNT3, TBC1D2B, UPF2, BUB3, KCNC2, SLC71A1, CRACD, TCL1A, CETN3, PLA2G5, SERPINA6, CYLC2, CLDN11, PDZD2, BLACE, PPP2R5E, IL15, CNTN4,
WNT4, PCDH11X, SPATS2L, SKAP1, ASB14, PTPRJ, ZNF276, PRB2, SLCO3A1, LRRC31, DGKH, DAPK1, ADAMTS17, BAIAP2L1, SNX17, ACTA2, STAMBPL1, CDKN2B, PIEZO2, TGM5, SYK, DDC, SSBP2, FANCA, MEOX2,
RNASE9, SLC25A31, FHIT, DPEP1, BPIFB1, ITGA1, ADD2, DIAPH3, ANXA9, SASS6, TSEN2, ABCC4, ATE1, PLEKHA8, PTPN4, PTMA, EYS, ROPN1L, CFB, MRTFA, CDH9, TBXAS1, EVC, AKAP9, SKA1,
RYR2, SLC10A2, ESR1, INTS10, ALG10B, DELEC1, JAZF1, CAAP1, SLC12A2, TRMT13, WLS, NCOA3, UCK2, PTH2R, PLA2G6, CTNND2, AMIGO2, CTDSPL, ANK2, MIER2, LMOD1, FHOD3, TNRC6B, GRID1, HAPLN1,
PKHD1, BEST1, RBMS3, SNED1, ITGB8, CPS1, CLVS2, NCKAP5, FABP12, CNBD2, ELMO1, ADAMTS16, TNFRSF21, STAG3L4, CHL1, PPP4R4, CD200R1L, GRM7, KCNE4, TENT5A, DGKB, FAM91A1, TNC, ZNF280B, CNTN6,
DSCAM, ACOXL, TMTC2, INSC, ANXA13, MYOCD, EFCAB11, PLCL1, BPIFA3, ABLIM1, ADGRF3, CRBN, HNRNPA1P4, SEC14L5, LACC1, ST6GALNAC3, CADPS, MMADHC, CPEB1, ZNF407, CCDC178, GALC, VSTM2A, PPARGC1A, RNF149,
ADCK1, PDE4B, RIF1, ZNF28, ZNF320, RGS3, GKN1, KIF13A, CEP85L, MAGI2, SPATA16, CENPF, SETBP1, C16orf78, PRSS55, PTGER4, SLC45A1, ASB13, BRMS1L, RIT2, PLXNC1, PRMT3, NOX3, POM121L12, LUZP2,
DOCK4, FAM124A, CDON, BIK, MYO1D, CPNE7, ROBO2, GPC5, KXD1, KCNMB2, SFPQ, OSBPL6, DCLK1, PELI1, KCNIP4, USH2A, FBN1, FARP1, ANKS1A, PLCB1, GRIK1, LAMA1, FGF12, KIAA0825, DLST,
POLR1D, ERAP1, NCOA2, NDFIP2, CFHR2, CRP, CAST, BPTF, SMYD3, LMBRD2, FYCO1, GCSAML, THSD7B, ZNF577, PRKN, ENPEP, GATA3, CDKAL1, PRPSAP2, NXPH2, NPFFR1, RNF43, CYP4B1, BACH2, HHIP,
TIGAR, NWD2, MAML2, TASOR2, IL1RAP, BCAS3, SHH, LIPC, CACNA1C, CDH8, DCP1B, NALCN, HS3ST4, PCDH9, HCN1, DLEU1, MUC21, GTF2H1, PARD3, PCSK1, SLC35D2, RELN, DISC1, SLC8A1, METTL4,
C8orf34, GALNT15, SCAND3, FBXO11, CHRNA3, TLR6
